Organism: Xenopus laevis
Source: Alliance of Genome Resources disease annotations
Evidence codes: IEA electronic annotation

Associated genes (27):
- ace.L (angiotensin I converting enzyme L homeolog): implicated via orthology, IEA based on ACE (Hsa)
- adipoq.L (adiponectin, C1Q and collagen domain containing L homeolog): marker via orthology, IEA based on ADIPOQ (Hsa)
- adipoq.S (adiponectin, C1Q and collagen domain containing S homeolog): marker via orthology, IEA based on ADIPOQ (Hsa)
- ano6.L (anoctamin 6 L homeolog): implicated via orthology, IEA based on ANO6 (Hsa)
- aspn.L (asporin L homeolog): implicated via orthology, IEA based on ASPN (Hsa)
- aspn.S (asporin S homeolog): implicated via orthology, IEA based on ASPN (Hsa)
- crp.2.L (C-reactive protein, pentraxin-related, gene 2 L homeolog): marker via orthology, IEA based on CRP (Hsa)
- crp.2.S (C-reactive protein, pentraxin-related, gene 2 S homeolog): marker via orthology, IEA based on CRP (Hsa)
- crp.4.L (C-reactive protein, pentraxin-related, gene 4 L homeolog): marker via orthology, IEA based on CRP (Hsa)
- crp.L (C-reactive protein, pentraxin-related L homeolog): marker via orthology, IEA based on CRP (Hsa)
- cyp1a1.L (cytochrome P450 family 1 subfamily A member 1 L homeolog): implicated via orthology, IEA based on CYP1A1 (Hsa)
- cyp1a1.S (cytochrome P450 family 1 subfamily A member 1 S homeolog): implicated via orthology, IEA based on CYP1A1 (Hsa)
- il6.L (interleukin 6 L homeolog): marker via orthology, IEA based on IL6 (Hsa)
- il6.S (interleukin 6 S homeolog): marker via orthology, IEA based on IL6 (Hsa)
- irak1.L (interleukin 1 receptor associated kinase 1 L homeolog): implicated via orthology, IEA based on IRAK1 (Hsa)
- irak1.S (interleukin 1 receptor associated kinase 1 S homeolog): implicated via orthology, IEA based on IRAK1 (Hsa)
- jak2.L (Janus kinase 2 (a protein tyrosine kinase) L homeolog): implicated via orthology, IEA based on JAK2 (Hsa)
- jak2.S (Janus kinase 2 (a protein tyrosine kinase) S homeolog): implicated via orthology, IEA based on JAK2 (Hsa)
- kdm5a.L (lysine demethylase 5A L homeolog): implicated via orthology, IEA based on KDM5A (Hsa)
- kdm5a.S (lysine demethylase 5A S homeolog): implicated via orthology, IEA based on KDM5A (Hsa)
- mthfr.L (methylenetetrahydrofolate reductase (NAD(P)H) L homeolog): implicated via orthology, IEA based on MTHFR (Hsa)
- mthfr.S (methylenetetrahydrofolate reductase (NAD(P)H) S homeolog): implicated via orthology, IEA based on MTHFR (Hsa)
- ptger4.L (prostaglandin E receptor 4 L homeolog): implicated via orthology, IEA based on PTGER4 (Hsa)
- ptger4.S (prostaglandin E receptor 4 S homeolog): implicated via orthology, IEA based on PTGER4 (Hsa)
- tap2.L (transporter 2, ATP-binding cassette, sub-family B (MDR/TAP) L homeolog): implicated via orthology, IEA based on TAP2 (Hsa)
- vip.L (vasoactive intestinal peptide L homeolog): marker via orthology, IEA based on VIP (Hsa)
- vip.S (vasoactive intestinal peptide S homeolog): marker via orthology, IEA based on VIP (Hsa)

Further genes annotated to more specific terms (2):
- b2m.L (beta-2-microglobulin L homeolog)
- b2m.S (beta-2-microglobulin S homeolog)

Disease: ankylosing spondylitis
An arthritis that results in inflammation in the joints of the spine and pelvis. The disease has symptom pain, has symptom stiffness in the spine, has symptom stiffness in the neck, has symptom stiffness in the hips, has symptom stiffness in the jaw and has symptom stiffness in the rib cage.
Identifier: DOID:7147
Synonyms: ankylosing spondylarthritides; ankylosing spondylarthritis; ankylosing spondyloarthritides; ankylosing spondyloarthritis; Bechterew's disease; Bechterew Disease
Parent terms: is a autoimmune disease of musculoskeletal system; is a ankylosis; is a primary immunodeficiency disease; is a spondylitis; is a arthritis
Child terms with annotated genes: ankylosing spondylitis 1 (2)
